Organism: Dictyostelium discoideum
Source: Gene Ontology annotations
Aspect: biological process
Evidence codes: IBA biological aspect of ancestor; IEA electronic annotation

Genes annotated directly (2):
- dgtB (dolichol-phosphate-mannose synthase): involved in, IEA
- DDB_G0283947 (hypothetical protein): involved in, IBA

Further genes annotated to more specific terms (77):
- cdsA (CDP-diacylglycerol synthase)
- DDB_G0267588 (hypothetical protein)
- DDB_G0269560 (hypothetical protein)
- DDB_G0272006 (hypothetical protein)
- DDB_G0272638 (phosphatidylinositol-4-phosphate 5-kinase family protein)
- DDB_G0272678 (hypothetical protein)
- DDB_G0274067 (phosphatidylinositol-4-phosphate 5-kinase family protein)
- DDB_G0275039 (hypothetical protein)
- DDB_G0275521 (hypothetical protein)
- DDB_G0276251 (transmembrane protein)
- DDB_G0276503 (phosphatidylserine decarboxylase)
- DDB_G0277049 (mitochondrial matrix Mmp37 family protein)
- DDB_G0277537 (phosphatidylinositol 4-kinase)
- DDB_G0279279 (hypothetical protein)
- DDB_G0280377 (hypothetical protein)
- DDB_G0280813 (FYVE-type zinc finger-containing protein)
- DDB_G0280891 (phosphatidylinositol glycan, class V)
- DDB_G0281427 (hypothetical protein)
- DDB_G0282011 (GPI transamidase subunit PIG-U family protein)
- DDB_G0282337 (hypothetical protein)
- DDB_G0282939 (hypothetical protein)
- DDB_G0283825 (hypothetical protein)
- DDB_G0283863 (hypothetical protein)
- DDB_G0284687 (phospholipase D)
- DDB_G0284857 (hypothetical protein)
- DDB_G0286115 (phosphatidylinositol-4-phosphate 5-kinase family protein)
- DDB_G0286479 (phosphatidylinositol 4-kinase)
- DDB_G0288175 (hypothetical protein)
- DDB_G0288293 (transmembrane protein)
- DDB_G0288315 (transmembrane protein)
- DDB_G0289233 (hypothetical protein)
- DDB_G0289259 (hypothetical protein)
- DDB_G0290221 (hypothetical protein)
- DDB_G0290229 (cholinephosphate cytidylyltransferase)
- DDB_G0291332 (hypothetical protein)
- DDB_G0291370 (phosphatidylinositol 3-kinase-related protein kinase)
- DDB_G0292190 (hypothetical protein)
- DDB_G0292748 (hypothetical protein)
- dgkA (diacylglycerol kinase)
- etnkA (ethanolamine kinase A)
- etnkB (ethanolamine kinase B)
- I6KA (inositol phosphate kinase)
- impa1 (inositol monophosphatase)
- pctA (cytidylyltransferase domain-containing protein)
- pemtA (phosphatidylethanolamine N-methyltransferase)
- pemtB (phosphatidylethanolamine N-methyltransferase)
- pgs1 (phosphatidylglycerophosphate synthase 1)
- pigA (GlcNAc transferase)
- pigB (dolichyl-phosphate-mannose alpha-1,6-mannosyltransferase)
- pigC (GlcNAc transferase)
- pigF (phosphatidylinositol glycan, class F)
- pigH (phosphatidylinositol glycan, class H)
- pigK (phosphatidylinositol glycan, class K)
- pigL (phosphatidylinositol glycan, class L)
- pigM (DXD motif-containing protein)
- pigN (phosphatidylinositol glycan, class N)
- pigO (phosphatidylinositol glycan, class O)
- pigQ (phosphatidylinositol N-acetylglucosaminyltransferase subunit Q)
- pigS (phosphatidylinositol glycan, class S)
- pigW (phosphatidylinositol glycan, class W)
- pigX (phosphatidylinositol glycan, class X)
- pikA (phosphatidylinositol-4,5-diphosphate 3-kinase)
- pikB (phosphatidylinositol-4,5-diphosphate 3-kinase)
- pikC (phosphatidylinositol-4,5-diphosphate 3-kinase)
- pikD (phosphatidylinositol 4-kinase)
- pikE (phosphatidylinositol 3-kinase)
- pikF (phosphatidylinositol 3-kinase)
- pikG (phosphatidylinositol 3-kinase)
- pikH (Phosphatidylinositol 3-kinase)
- pip5k3 (1-phosphatidylinositol-3-phosphate 5-kinase)
- PIPkinA (ankyrin repeat-containing protein)
- pspA (cell surface glycoprotein PsA precursor)
- pssA (phosphatidylserine synthase)
- rpkA (G-protein-coupled receptor family protein)
- sgkA (sphingosine kinase)
- sgkB (sphingosine kinase)
- smp3 (hypothetical protein)

GO term: glycerophospholipid biosynthetic process
The chemical reactions and pathways resulting in the formation of glycerophospholipids, any derivative of glycerophosphate that contains at least one O-acyl, O-alkyl, or O-alkenyl group attached to the glycerol residue.
Identifier: GO:0046474
Synonyms: glycerophospholipid anabolism; glycerophospholipid biosynthesis; glycerophospholipid formation; glycerophospholipid synthesis; phosphoglyceride biosynthesis; phosphoglyceride biosynthetic process
Parent terms: is a glycerophospholipid metabolic process; is a phospholipid biosynthetic process; is a glycerolipid biosynthetic process
Child terms with annotated genes: GPI anchor biosynthetic process (26); phosphatidylethanolamine biosynthetic process (8); phosphatidic acid biosynthetic process (3); phosphatidylglycerol biosynthetic process (3); phosphatidylcholine biosynthetic process (6); phosphatidylserine biosynthetic process (1); phosphatidylinositol biosynthetic process (5); CDP-diacylglycerol biosynthetic process (2); phosphatidylinositol phosphate biosynthetic process (27)
